Duration to first press of snap-button in each round 404 raw
Homo sapiens, Enrichr library UK Biobank GWAS v1

Set type: genes mapped to variants associated with a trait
Resource: https://www.ukbiobank.ac.uk/tag/gwas/

Genes (1428):
RPTOR, CDKAL1, ARMC1, STAB1, RABL6, HINT1, MRTFA, LINC01600, GORASP2, PSMA6, MAMLD1, TBX3, TAFA1, UBE2E2, H2BC5, SLF1, ZNF559, ETS1, CDH23, GALNT17, COX7B2, KCNAB1, SLITRK3, FLNB, KCTD1,
VCX, AAK1, GRIN2B, POU3F3, OTOGL, COXFA4, ZNF251, KLHL15, IGFBP4, NIM1K, ARHGEF6, FAM182B, ITGA1, OLIG2, SNX2, C2orf42, EPB41L3, CHD6, ADAM8, SCML4, P3H2, DCTN6, TOM1L1, IL17RD, AADAT,
RORA, ANKRD18B, HEY1, CALHM2, YTHDC2, TMED7, OR13H1, ANK2, EIF5, CMTM8, AGPAT5, AGBL1, CMPK2, DDX53, SLC5A4, KAT5, FOXA2, NXPH1, GDNF, UBE2U, ZEB2, PARN, RFX4, KDR, ARHGAP39,
SLC1A4, AFM, MEDAG, GAREM1, ARHGAP10, RNGTT, CALN1, PCDH19, PAH, SLITRK5, KRTAP9-3, MRPL57, KIAA1328, LRRD1, DCC, GRIA1, STAB2, TMEM132B, GABRB3, TIAM1, BOD1L2, LIMCH1, AKR1C3, MN1, ATP10B,
UPF3B, ST3GAL3, BABAM2, GRM1, SPINK8, SYT4, GPATCH2, SOX6, NUDT5, LMO3, CDH11, STAC, DTNB, TOPAZ1, CAND2, APBA1, MAGEB16, SCYL3, ZNF469, ZMYM2, CCDC179, PTCHD1, TUSC1, PHF21A, LY96,
PRDM15, MTG2, CACNA1G, NCOR2, DKK2, CDC73, SGCZ, PID1, TMEM192, SCMH1, DEFB119, GCNT2, WDR72, DAAM1, CELF4, CHL1, NPPC, LINC02914, NUFIP1, FOCAD, WDR89, KIAA1549L, EIPR1, BRMS1L, REEP3,
CAST, CRIM1, TCF7L1, ABCC4, CYP11B2, COL4A2, NPVF, LMO7, DPH6, ZFHX3, LINC03122, GNRHR, BMP2K, POU3F4, RNF180, TFPI, RBM19, ZNF800, POU3F1, SAXO1, SEC24B, LINC02871, ALDH7A1, PALLD, PTCH1,
NMNAT2, CPEB2, SPATS2L, PCDH18, ARAP2, URB1, NUF2, SLC2A2, PLD3, DTWD2, BEND7, SIRAL2, PSD3, DMD, MRPS6, XYLT1, BRCC3, GNAQ, ACY3, FLRT3, ZNF366, CXCL16, RHEX, DDO, LMO7DN,
PLXNA2, PIGN, JAZF1, L3MBTL4, OR2B6, GLUD2, GSC, SLITRK2, SLC13A2, PIGL, KCNJ2, NREP, EPG5, GPIHBP1, IPO8, CPXCR1, IVNS1ABP, PLXDC2, PPP1R1C, AHI1, NDUFV2, TMPRSS15, DTHD1, EYA1, COL6A6,
MLLT3, CCDC42, BCL11B, PIP4K2A, TNFSF13B, LARP4B, RIMS1, USP9X, LRP1B, SCRG1, ADCYAP1, ZNF507, CD2BP2, ATP2B1, SOX2, RAB11A, ANAPC7, SLC39A10, RNF217, SCAPER, RAD51AP2, DAD1, FN1, LZTS1, OVCH1-AS1,
DENND2A, KLF8, PRRX1, USP31, PTPRU, MAGEC2, MGMT, SEL1L, PREX1, BTG1, CDYL, RAB11FIP2, HIP1, WDR27, ADAMTSL3, SLC2A14, CSTPP1, CDK14, SLC20A2, TPRG1, N4BP1, GPR12, NMBR, CNBD1, FOXL1,
HAS2, ARHGAP20, MCMBP, NFATC1, SORBS2, ARHGAP42, THADA, TMTC2, TRIM32, HSD17B11, SUCLG1, LINC00692, CDH18, MARCHF6, NOX3, ANO10, EED, LDLRAD4, CCBE1, KIF27, LMBR1, NF1, NOAZFP, PAFAH1B2, YTHDC1,
IPPK, PCSK5, CYP2U1, MCC, SNTG1, CAMKV, SOX3, SAMD5, NRG3, TMEM218, DDX24, CHD2, FAM81B, NPY, POLR3D, GBX2, RMND1, LAMB2, DLEU1, ANKRD55, CA10, CWC22, BARX1, TMPRSS7, WDR73,
PRSS36, CCDC182, SULF2, CNTN5, PAX2, NAP1L3, TMEM74, LRMDA, MAGI2, CD5, OTOP1, NFATC2, MAGIX, SPATA8, HDAC9, MARCHF4, F13A1, IGSF11, OTUD6A, CREBL2, CNTN3, LDLRAD3, MYO9B, VSTM5, TRAPPC9,
PTPN1, OR4N4, FZD10, FOXO3, MIOS, ELOVL4, NXPH2, LINC02694, MED27, UAP1, CDH9, UNC13C, EFHC2, POM121L12, KLC3, NTRK3, CTAGE1, SERTAD4, WT1, PRMT3, FRMD4A, PCYT1B, TMCO5A, FBP1, NINL,
PEBP4, ARHGEF28, RIC1, HTRA4, PARD3B, NELL1, FSCB, FGF1, LRATD1, ASIC2, TRDN, CYP20A1, RAB10, FOXJ3, MCHR2, HOXB6, KCNU1, PAX7, COPB2, PCDH15, PPFIBP2, ADGRA3, ALDH1B1, YAE1, CLNK,
PTER, CBLB, RAMAC, LARP1, CCDC158, MCPH1, VSIG4, CYLC2, GJD4, OR6V1, ASCC3, DGKB, PRDM2, CASZ1, TRPM3, WDR7, PRSS58, CEP120, EVA1A, CD47, RPS6KC1, SLC26A3, LRATD2, IGF1R, SLC38A6,
CNTNAP5, DSC3, CPS1, ALX4, GPRASP1, HTR1E, SLC49A4, CDH2, BCHE, EEFSEC, ITGA8, ERCC8, DYSF, ASPH, SCN3A, ZPLD1, OTX2, CAPN8, ZIC3, JAML, PTCHD4, SERPINB8, NR3C1, CDH6, DCDC2,
DPT, ZNF365, SCN8A, NKX2-8, TIAM2, RIC3, NECAB2, PPP3R1, NKAIN2, GPC3, OR51B2, HS6ST1, NRSN1, SORCS1, BMP7, KLHL1, POLD3, LDOC1, RHEB, YWHAE, TYW1, EYS, GCNA, ZNF532, MTRNR2L12,
MTX2, EPHA6, EFNB2, CYLD, RPRM, GCNT1, RTL9, IRAK1BP1, ADGRA2, CARMIL1, MTAP, RBM25, NEUROD6, SMIM14, TPTE2, ADGRL4, RUNX3, SHC3, SDK2, INPP5D, ZWINT, ATXN7L1, DPYSL4, MROH8, CACNA2D2,
TBL1XR1, MAP4K3, CHP2, CMKLR1, ZNF862, ELOC, UBR3, ATP1B4, GRPR, RGS20, IGSF21, INCENP, LRRC15, STX5, REXO2, CHRNB4, MPP7, EBF1, GALNT13, TRIML1, KIF26B, CNGA2, GC, SIRT2, MARCHF2,
PELI2, PNRC1, KLHL13, SPRY2, ABLIM3, DCTD, GNAI1, GRXCR1, RNASEL, PPARGC1A, IGF2BP2-AS1, MMUT, GMDS, RPS29, ESRRG, CNNM4, STK32A, SAXO5, LIPC, ZNF283, PYROXD2, TFDP3, CACNA2D1, PPP1R14C, ADAM30,
WDR59, BMPR1B, FAM110B, BMAL1, SDK1, TEX11, DLC1, MTREX, KCND3, LRFN5, CDH10, PLCL1, NETO2, RYK, ADHFE1, DZANK1, WFDC8, NHS, FYN, SFRP1, RPL6, NSMAF, ARL5B, NLRP12, CCNG2,
MTDH, VCX3B, OLA1, FMN1, PPP3CB, ZNF407, RPS10, TMEFF2, DENND2B, ZBTB7C, XIRP2, PIRT, TENM2, MMP16, DHH, CD38, MYO16, SS18, ITGA6, RBM26, N4BP2, RORB, USP6NL, PRSS12, IDS,
GOT2, FABP5, IRX2, GNG7, LRP5, TENM4, GRM5, LAIR2, FSIP2, EPB41L2, PRDM11, RBMS1, ST3GAL6, FBXO4, TSPAN17, AGTR1, MARCHF7, CHRM2, PIGG, PTN, SPAG17, TCERG1, LINC02872, GALNT2, GPC5,
DNMT3L, RXFP3, KCNA4, DDX10, LMO4, SPATA17, FTCDNL1, MSR1, SV2B, VPS37C, CUL2, LPAR1, FBXO8, PFDN1, BICRAL, CNTNAP4, ATG4C, CEP85L, IZUMO3, LACTBL1, RYBP, ZNF625, TTC29, DOCK9, UNC13A,
RUNDC3B, MRPS30, LYN, HSPA14, HDHD5, TRMT10A, MICAL3, RNF144B, NDST3, SUMO1, PTPRG, NALCN, SLC7A1, EVC2, SMARCAD1, GPR141, RARB, TJP1, DPRX, IPO11, DOCK1, PABPC4L, SYT1, IL1RAPL1, CYRIB,
TENM3, TLE4, WDR11, ARHGAP15, MPPED1, PPFIA2, OLFM4, FAIM2, NTM, IFNGR1, FRG2C, LRRC7, AGR3, ANTXR2, P2RY14, C9orf85, ARID1B, DCHS2, ITGB8, ARHGAP29, TCF4, DPP4, STX8, UBXN11, LSAMP,
TMEM107, STC2, SHANK2, ZC3H15, ADRA2A, ASB5, BCAS3, COL4A5, DYNC1I1, GRM3, SUCLG2, ENAH, TSN, NTNG1, PCDH7, RETREG1, ZFP42, EXOC5, PDE11A, ARHGEF7, SNX18, SPACA1, MTRNR2L7, SLC8A1, CCDC7,
DIAPH2, VPS35L, TAF3, SORCS3, CNIH3, TFAP4, RND3, MGAT4C, DNAL4, ACTR3B, KCNK1, F13B, ADAM29, KCNV1, RIPK2, SPPL2A, GOLGA2, B3GALT1, MAP7, DUSP10, UBA5, AP1M2, FIGN, EFNB1, ARID2,
TRIB2, DNAH11, SCN7A, HIVEP3, ALG5, BCKDHB, NT5C1B, ACTN1, ITIH6, ACTBL2, DNAJC11, LEP, SMPD4, ENPEP, RSRC1, RUSC2, ZMAT3, OSBPL1A, NONO, HENMT1, HNF1B, SLC25A37, TOX2, PREX2, DGKZ,
GALNT5, PRKCE, SGCD, MOGAT1, NR0B2, LHX8, FAT3, SP140, LRRC4C, KCTD16, APPL2, TAFA5, ABCF3, SLC7A11, THSD4, NEGR1, PPARA, NCAM1, MAGI1, AMBRA1, SLC15A2, ZFAT, AKAIN1, AR, LRRC8C,
ME2, PACRG, GOSR2, HTR2C, IGF2BP3, ZBED8, ABCA5, ATP8B4, NCR3LG1, MOCS1, NPY5R, RPL37, FRK, CITED2, CSNK2A3, CAP2, OLFM2, POFUT2, CHST11, VAPA, ADCY2, HEATR5B, CNOT2, PTPRD, PAQR9,
ONECUT1, GFRA2, TMEM132C, TCIM, ZBTB20, AMOTL2, HELT, TRAM1L1, EPHA5, NEK6, DDRGK1, SUB1, DNAJC3, DYNC2I2, HNMT, SI, SLC22A9, SPIN4, FARP1, MEX3B, RET, CLPX, DCAF17, SH3GL1, PCNX1,
GATB, WDFY4, POU2AF1, STEAP3, GUCY1A1, DAOA, SYNPR, ALDH8A1, CNTNAP2, CD93, PCDH9, KCNB2, POLR3GL, FIBCD1, NCAM2, PKN2, SSH2, RAB6C, ACAD9, NUDT7, MEGF10, PMFBP1, TBC1D26, PKIA, TANC1,
BBS9, CPB1, PATJ, NHP2, RALYL, LUZP2, ARHGAP44, SREBF2, SPTBN2, POTEC, KLF6, TBCD, NLGN4X, COBL, OFCC1, APH1B, ERICH1, STT3B, IFNA7, DYRK4, WARS2, KSR2, GCK, ARHGEF9, PGAP1,
LMCD1, ZNF74, JMY, RBBP6, SAMD12, FAM30A, PCDH17, MLXIPL, EPHB1, LRRC9, DLG1, REXO1L1P, CCSER1, B4GALT1, KRR1, CSMD3, FRAS1, RGS7, HEY2, CLVS1, KDM4C, CNTN6, STARD3NL, SCAI, MDN1,
FGD5, NALF1, SPTSSB, PRIM2, HS3ST4, SLC10A7, COPS8, DCDC2C, SPDL1, TENT5A, SPATA16, WWOX, LAP3, SLC25A53, PCCA, WNK2, CYB5A, NEK11, ZDHHC3, PDE3A, RASSF8, SLC35D1, KCNJ16, NWD2, UNC5CL,
NTRK2, PHTF2, NSUN3, SACK1F, GALNTL6, UNC80, FAM228A, MAS1L, GNE, ACADM, AADACL2, TRABD2B, ELF5, C4orf33, ELAVL2, PIP5K1B, MME, GHR, RBPJ, SRPK2, HNF4G, TUBGCP3, MAPK10, AOAH, IL22,
VEPH1, ZNF322, MS4A5, PSAT1, AFF2, MLLT10, NPAS3, COL22A1, PKHD1L1, USP33, GSG1L, KCNH6, ORC4, SNX16, ERI1, GPC6, SETMAR, MYO1B, PLK2, ECE1, CCND3, POLDIP3, TBCK, ACSL5, EP400,
MYZAP, GNA14, DOCK5, CABLES1, MKI67, GPR42, EMB, ADAMTSL1, ADAM18, KHDRBS3, RBM20, GRM7, ESF1, CALM2, RGS18, SMC2, PRKX, PTBP2, GADL1, EFNA5, CTNNA3, GRIA3, LOXHD1, CTNNA2, GLOD4,
RALGAPA2, PRSS3, SMURF2, CLIP4, RGCC, BCL11A, USP24, ZNF721, VWA8, TRAM1, MAML2, RFX7, PBX3, AKR1E2, SLC6A15, TNK2, SLC25A28, GYPE, LAMA1, NALF2, TMEM161B, APBB1IP, FSTL4, LRRC55, CCDC146,
MIS18BP1, ATRNL1, GLI3, DIPK2A, ISM1, MTARC1, BRSK2, GABRG3, STMN4, ERC2, NUDT12, DNAH12, MGAT5, MARCKS, MPPED2, FAM133A, ICE1, FERD3L, FSTL3, RPL10L, TLE1, ANO4, TSPAN5, SMAP1, PIK3C3,
TCF7L2, PPP1R1A, FAM181B, PDIA4, TACR3, LEMD2, KCNH1, SULT1B1, ZCCHC4, GLIS1, PAQR8, ANO3, API5, SH2D1A, QSER1, RASGEF1B, ADGRL2, KCNJ3, TAB2, COX10, MAF, SLIT2, TENM1, SSX2IP, RHOB,
BPNT2, BRIP1, TPK1, SPATS1, UBE2E1, RIT2, C14orf39, DMBT1, KCNV2, MTERF1, CLEC10A, GRAMD1B, MTNR1B, RDX, AMPD3, CNTN4, HGSNAT, MEGF8, PPP4R1L, LRRIQ3, CLCN3, CRTC3, PLA2G4A, CADM2, FBXO11,
ABCG2, ZFP64, IRS1, SSBP3, ZXDA, TMEM182, SLC16A12, NAV2, OPRM1, CMC1, PHF14, ST18, CDH13, DAB2, EPHA7, NDUFA10, RBFOX2, SALL1, UBE2QL1, SLC22A23, ANAPC1, SIAH3, PDE7B, OBI1, SRRT,
ITGB2, SLIRP-OT1, LINC02869, BARX2, FAM168A, MACO1, CWF19L2, APC, UFL1, ACOXL, NIPBL, DISP1, CBFA2T2, ATM, FST, ALCAM, TTC39B, LPP, KIF25, CBLN2, ZNF473, ANKFN1, AK1, ARHGEF4, RCAN2,
KIF16B, LPL, NUAK1, OSTN, DLG2, OR2F1, SLC16A2, TNC, ZHX1-C8orf76, HS3ST5, U2AF1, PRMT6, ZNF184, SHCBP1, MIR646HG, SEMA4F, ZNRF3, TNFAIP3, ARL17B, MMP20, LINC02911, IER5L, RAB28, KPNA4, MAP3K7,
NEIL3, CFAP20, THRB, ITPR2, FBXO34, SNX5, SLCO3A1, FOXP1, BCL2L15, DMRT1, UQCRFS1, NAALADL2, IRX5, KLHL29, NBAS, NR3C2, SLC38A12, USH2A, PIGU, PKHD1, NFE2L3, KLHL4, PSAPL1, MRI1, MRPS18A,
FCRL3, RYR3, DEFB112, DET1, ARFIP1, SOX5, ELFN1, DNAAF11, NLRP14, PARP8, GASK1B, SP3, EP300, BTD, GPATCH2L, NKX2-4, CRADD, APBB2, LRRTM4, ADGRL3, FRMPD4, MLYCD, IQCF6, PRKCQ, CPD,
SLITRK1, RTP5, GABRB1, PIK3R1, DIRC3, NBEA, FAHD2A, PARPBP, PTPN7, TMEM114, ATXN2, DNAH5, TDRD15, AK7, DCAF12L2, COL24A1, MCTP2, PCSK2, OLFM3, FGFR2, CCAR1, SPTY2D1, BCORL1, NDRG1, ZNF114,
IRF2, HAPLN1, AQP10, IRF1, LSM3, DGKI, COL27A1, SPRING1, PPP3CA, PDE4D, GYPC, TECRL, MAPKBP1, CAMTA1, CDH17, SH3BGRL, GABRA6, MPHOSPH6, ADGRF1, DCAF6, IFTAP, CHRM3, TYRP1, IKZF2, PLCB1,
SYNDIG1, PDGFD, PTK2, BTBD3, FGF9, BRINP3, RSPO2, MGAT3, PCED1B, TLN2, RPF2, PRR32, DDX1, DYNC2H1, CDH8, PANK3, CEP112, SEMA6D, ZNF706, GALR1, DAPL1, CDH7, BRD1, FBH1, SLITRK6,
TAFA2, PHLPP1, KCNA10, PTCHD3, ST6GALNAC3, AJAP1, MDGA2, BACH2, SMYD3, CAMK1G, HBP1, STPG2, GKN2, CSMD1, JPH3, MARCHF1, KIAA1549, DOK5, LTBP1, KCNK2, ABLIM2, SLCO2B1, MYO1C, RGS22, CBX1,
WDR53, CHI3L2, THBS2, MON1B, SRGAP3, GRB14, LHFPL1, USP25, LIN7C, BRWD1, SMIM13, SSBP2, DLGAP2, FAM241A, PTPRT, RNF13, CYRIA, ADARB2, HAGH, RTP4, MTCL3, EDNRB, ZNF254, OTOL1, SHCBP1L,
BASP1, DNAJC1, AUTS2, FAM135B, SLC39A11, EIF2AK3, PARD3, ADAMTS9, EPB41L4A-AS2, CADM1, S1PR1, FGGY, ERC1, PSMD7, RAMP3, SLC6A19, PTPRC, PCM1, HSD17B12, BICD1, TEX26, IRF2BP2, HLA-DOA, TEX36, MDS2,
RAI2, CTTNBP2, ARHGEF26, HTR7, PRR5, MRPL39, PAPSS2, ARMCX6, TSHZ2, HDGFL1, CACHD1, BCOR, SUGCT, IRF8, RBFOX1, FAM13C, EEF1D, KCTD8, ISX, AGK, KIF2B, KIRREL3, ZNF521, ARHGAP24, RUNX1T1,
RPS6KL1, PRKD1, MAGEH1
